# epidermolysis bullosa simplex 4, localized or generalized intermediate, autosomal recessive

Organism: Homo sapiens
Source: GenCC gene-disease validity submissions

Genes (1):
- EXPH5 (exophilin 5): strong (autosomal recessive, Genomics England PanelApp); strong (autosomal recessive, Labcorp Genetics (formerly Invitae)) PMID:23176819 PMID:24005056; supportive (autosomal recessive, Orphanet) PMID:23176819; strong (autosomal recessive, G2P) PMID:23176819 PMID:27384765; 1 more

Identifier: MONDO:0014014
